hepatocyte differentiation
Homo sapiens, miEAA, miRPathDB GO Biological process mature

microRNAs (3):
hsa-miR-1255b-5p, hsa-miR-1255a, hsa-miR-200b-3p
